GO term: protein localization to cell-cell junction
Species: Sus scrofa
Database: Gene Ontology annotations
Description: A process in which a protein is transported to, or maintained, in a location within a cell-cell junction.
Identifier: GO:0150105
Parent terms: is a protein localization to cell junction
Child terms with annotated genes: protein localization to tricellular tight junction (2); protein localization to adherens junction (3); protein localization to bicellular tight junction (2)
Aspect: biological process
Evidence codes: IBA biological aspect of ancestor; IEA electronic annotation

Genes annotated directly (4):
- CGNL1 (cingulin like 1): involved in, IBA; IEA
- HEPACAM (hepatic and glial cell adhesion molecule): involved in, IBA; IEA
- TJP1 (tight junction protein 1): involved in, IBA
- TJP3 (tight junction protein 3): involved in, IBA

Genes annotated directly: involved in, IEA (4):
- JAK1 (Janus kinase 1)
- ARHGEF18 (Rho/Rac guanine nucleotide exchange factor 18)
- DSP (desmoplakin)
- PAK2 (p21 (RAC1) activated kinase 2)

Further genes annotated to more specific terms (7):
- ACTB (actin beta)
- ACTG1 (actin gamma 1)
- F11R (F11 receptor)
- ILDR1 (immunoglobulin like domain containing receptor 1)
- LSR (lipolysis stimulated lipoprotein receptor)
- MPP7 (MAGUK p55 scaffold protein 7)
- SCRIB (scribble planar cell polarity protein)
